Alphanucleorhabdovirus colocasiae: curated Gene Ontology annotations
Source: UniProt-GOA
Evidence codes: ISS sequence or structural similarity

host cell cytoplasm (cellular component, GO:0030430)
- L (RNA-directed RNA polymerase L): located in, ISS

GTPase activity (molecular function, GO:0003924)
- L: enables, ISS
